Charcot-Marie-Tooth disease intermediate type
Homo sapiens, Alliance of Genome Resources disease annotations

A Charcot-Marie-Tooth disease characterized by motor conduction velocities above and below 38 m/s.

Identifier: DOID:0050543
Synonyms: Charcot-Marie-Tooth, intermediate
Parent terms: is a Charcot-Marie-Tooth disease
Child terms with annotated genes: Charcot-Marie-Tooth disease dominant intermediate G (1); Charcot-Marie-Tooth disease dominant intermediate B (3); Charcot-Marie-Tooth disease recessive intermediate C (1); Charcot-Marie-Tooth disease dominant intermediate C (1); Charcot-Marie-Tooth disease dominant intermediate D (1); Charcot-Marie-Tooth disease recessive intermediate A (1); Charcot-Marie-Tooth disease dominant intermediate A (1); Charcot-Marie-Tooth disease recessive intermediate D (1); Charcot-Marie-Tooth disease recessive intermediate B (1); Charcot-Marie-Tooth disease dominant intermediate E (2); Charcot-Marie-Tooth disease dominant intermediate F (1)
Evidence codes: IEA electronic annotation

Associated genes (1):
- CFAP276 (cilia and flagella associated protein 276): implicated via orthology, IEA based on Cfap276 (Mmu)

Further genes annotated to more specific terms (14):
YARS1, MPZ, COX6A1, DNM2, GBF1, GNB4, INF2, NEFL, GDAP1, FHDC1, PLEKHG5, MX2, KARS1, MX1
